endopeptidase Clp complex
Escherichia coli K-12, Gene Ontology annotations

A protein complex comprised of members of the ClpX, ClpC, ClpD, ClpP or ClpR protein families. ClpPs are the proteolytic subunit of active complexes, and ClpA and ClpX form the regulatory subunits. Enzymatically active and inactive complexes can form.

Identifier: GO:0009368
Parent terms: is a catalytic complex
Aspect: cellular component
Evidence codes: IBA biological aspect of ancestor; IPI physical interaction

Genes annotated directly (3):
- clpA (ATP-dependent Clp protease ATP-binding subunit ClpA): part of, IPI PMID:20462489
- clpP (ATP-dependent Clp protease proteolytic subunit): part of, IPI PMID:19368884; IPI PMID:20462489; IPI PMID:22595189; IBA
- clpX (ATP-dependent Clp protease ATP-binding subunit ClpX): part of, IPI PMID:19368884
